GO term: glyceraldehyde-3-phosphate dehydrogenase (NAD+) (phosphorylating) activity
Species: Caenorhabditis elegans
Database: Gene Ontology annotations
Description: Catalysis of the reaction: D-glyceraldehyde 3-phosphate + phosphate + NAD+ = 3-phospho-D-glyceroyl phosphate + NADH + H+.
Identifier: GO:0004365
Parent terms: is a glyceraldehyde-3-phosphate dehydrogenase (phosphorylating, [NAD(P)+] ) activity
Aspect: molecular function
Evidence codes: IBA biological aspect of ancestor; IEA electronic annotation

Genes annotated directly: enables, IEA; IBA (4):
- gpd-1 (Glyceraldehyde-3-phosphate dehydrogenase 1)
- gpd-2 (Glyceraldehyde-3-phosphate dehydrogenase 2)
- gpd-3 (Glyceraldehyde-3-phosphate dehydrogenase 3)
- gpd-4 (Glyceraldehyde-3-phosphate dehydrogenase 4)
